Organism: Homo sapiens
Source: ChEA3 tissue library, ovary
Content: genes co-expressed with the factor in samples of this tissue

Co-expressed genes (300):
RP11-81A1.3, GAPDHP53, RP11-60C6.8, FEZF1, RP11-615J4.4, MAGEA13P, RP11-748L13.2, DNM1P28, RP11-576N17.3, RP4-666O22.3, AC125238.2, SCB-64M4.1, AC005077.7, XYLB, RP11-690I21.1, RP11-88L20.1, RCC2P3, RP11-112J1.3, GS1-542M4.3, PRR30, RP11-400G3.5, SDC4P, MAP1LC3P, ENO3, AC083862.6,
SPEM2, RP11-215G15.4, EPB41L3, PAF1, CYP4A22, POMC, TSHZ1, BNIP3P28, SLC7A5P2, EVPLL, MDC1, SETD5, LL0XNC01-73E8.1, RP11-259P15.3, SELENOT, AC114812.9, CNN2P6, RP11-322A17.1, MRGPRD, COX11P1, TCP10L, CTB-179I1.2, PLGLA, DNAH1, STRN4,
ZFYVE28, RP3-347M6.3, RP11-5N11.1, ZNF736P9Y, GPSM3, EEF1GP5, CHIC1, ANKRD53, CDC37P1, C9, RP11-925D8.3, AC007551.2, CNN2P12, CYP2F1, AFF3, SETP20, EIF2B2, ANXA8L1, RP11-685B14.3, RP5-979D14.1, GJA1P1, FBXW4P1, IK, TUBB3P1, RP11-481A20.8,
RSRP1, HSP90AA5P, SMUG1P1, RP11-375N15.1, RBM22P4, EXPH5, C6, CTD-2384B9.1, CTB-88F18.2, SCX, KRTAP5-8, DGKB, CICP24, RPS7P6, CYP21A1P, CCDC134, WFDC10A, EIF2A, CARHSP1, FAM76B, YWHAQP7, IDH3A, STPG1, MTCO1P24, RPL21P75,
LBP, BX842568.1, RP11-20L24.1, DUX4L46, SUZ12P1, PPP1R12A, GOSR1, ATP5MC1P5, PLPP3, ACSM2A, SHE, SLC29A4, RP11-293B7.1, IGKV1OR2-1, TBXA2R, OR52P1, CCDC9, NDUFA10, CLASRP, RP11-40A7.2, AC005838.2, CYP2W1, C5, RFX4, RPL37AP1,
ZNF587B, CTD-2200P10.1, ABL2, RP11-163G10.4, RP11-29H23.5, RP11-616L12.4, LTB4R2, KLHL12, KRT17P8, RP11-492M23.2, IGLV1-50, NUP62CL, SIGLEC8, AGXT2, GS1-388B5.1, CLEC16A, ACP4, CHST13, ZNF12, PGM5, ZSWIM6, SLC25A42, RP1-154J13.3, CDH6, OR52H1,
SLC6A18, REL, MED6, GS1-21A4.2, PEX12, ACADS, RP11-346J10.3, CCDC13, EXOSC2, RP11-74M13.4, HOXB1, ZNF653, RP11-807H22.6, PZP, ATP1A4, AC002398.9, PCDHB1, C1orf167, EPPIN, GCK, RBM8B, ZNF112, APOA5, CMBL, CBS,
HAMP, CFAP74, SLC13A4, MIA2, TGM1, KRT8P45, YAF2, NR1I3, PCDHA10, RP11-182I10.1, TUBBP2, CPN2, RORC, SDS, NLRP9P1, BMP5, CT47B1, AC007386.3, LHFPL5, FCAR, EIF1AY, UGT1A1, RELL2, CUL4AP1, RP11-341N2.5,
SEC14L4, PCDHB13, FSD2, FNDC5, RFX2, C10orf71, RPS14P8, GUCA2B, RPS6KA5, RP4-583P15.14, GTF2E2, ALG1L9P, TTC34, ARF1P2, SPP2, JADE2, CCL16, OR52I1, CTB-47B8.5, CFLAR, NPAP1P2, GPT2, RSRC1, CGNL1, GDF5-AS1,
ADAP1, CFAP97D1, SEC14L2, FAM185A, IFI27L1, SYT8, GABRA3, MPHOSPH8, CTD-3148I10.9, PCDHGB1, GLUD2, ACSM2B, GCC2, RPL21P6, GSTA2, MSTO1, TCF21, CTC-543D15.1, PON3, AGGF1P3, GOT2P3, RPS4XP13, RP5-1115A15.2, PARP15, RP11-47I22.4,
DBH, ZNF740, NPHP3-ACAD11, PHB1P12, PLAA, SERPINA11, TBC1D3B, CATSPERH, SLC4A5, AP000349.1, AP000349.2, KDM3A, PPP1R1C, NBPF3, SMAD4, KISS1R, AL049758.2, GCNT1P3, ZNF154, LST1, DHODH, AC126544.4, SS18L1, RP11-270M14.1, PCBD2,
FLI1, MMS22L, TUBBP5, RP11-119F19.4, RPL21P129, PTPN12, TUBB2BP1, FLT1, NEXN, FNIP2, SHANK3, KCNK10, HJV, SHISA9, GIT2, ARHGAP27, OPRD1, LYVE1, AZGP1P2, TMEM204, SLC16A13, RP11-365D23.4, CCDC30, ENTPD5, AP4M1

Transcription factor: OLIG2 (oligodendrocyte transcription factor 2)
